microRNA set: PCDHA1
Species: Homo sapiens
Database: miEAA, miRTarBase mature

microRNAs (2):
hsa-miR-221-3p, hsa-miR-181a-5p
